Compounds and their targets, DGIdb
Organism: Homo sapiens
Each line gives the genes, then the name.

P2RX7 (inhibitor; GuideToPharmacology) -> A804598
P2RX7 (inhibitor; GuideToPharmacology) -> PF-04905428
P2RX7 (inhibitor; GuideToPharmacology, TTD) -> JNJ-47965567
P2RX7 (modulator; GuideToPharmacology) -> GW791343
P2RX7 (modulator; GuideToPharmacology) -> AZ11645373
P2RX7 (modulator; GuideToPharmacology) -> POLYMYXIN B SULFATE
P2RX7 (modulator; GuideToPharmacology) -> KN62
P2RX7 (modulator; GuideToPharmacology); ABCB1 (PharmGKB); CHRNA7 (modulator; GuideToPharmacology) -> IVERMECTIN
P2RY1 (DTC); P2RY2 (DTC); P2RY11 (DTC) -> ISO-IANTHERAN A
P2RY1 (agonist; GuideToPharmacology) -> 2',3'-DIDEOXYADENOSINE TRIPHOSPHATE
P2RY1 (agonist; GuideToPharmacology) -> AP5A
P2RY1 (agonist; GuideToPharmacology) -> 2-CL-ADP(α-BH3)
P2RY1 (agonist; GuideToPharmacology) -> MRS2365
P2RY1 (agonist; GuideToPharmacology) -> DATPαS
P2RY1 (agonist; GuideToPharmacology); P2RY13 (agonist; GuideToPharmacology); P2RY11 (agonist; GuideToPharmacology) -> ATPγS
P2RY1 (inhibitor; GuideToPharmacology) -> MRS2279
P2RY1 (inhibitor; GuideToPharmacology) -> [3H]MRS2279
P2RY1 (inhibitor; GuideToPharmacology) -> [32P]MRS2500
P2RY1 (inhibitor; GuideToPharmacology) -> PFIZER COMPOUND 11 [PMID:18445527]
P2RY1 (inhibitor; GuideToPharmacology) -> A2P5P
P2RY1 (inhibitor; GuideToPharmacology) -> ADENOSINE-3'-5'-BISPHOSPHATE
P2RY1 (inhibitor; GuideToPharmacology) -> MRS2298
P2RY1 (inhibitor; GuideToPharmacology) -> GLAXOSMITHKLINE COMPOUND 6I [PMID:18926700]
P2RY1 (inhibitor; GuideToPharmacology) -> BMS COMPOUND 4C
P2RY1 (inhibitor; GuideToPharmacology) -> MRS2500
P2RY1 (inhibitor; GuideToPharmacology) -> MRS2950
P2RY1 (inhibitor; GuideToPharmacology) -> MRS2496
P2RY1 (inhibitor; GuideToPharmacology) -> PFIZER COMPOUND 67 [PMID:18445527]
P2RY1 (inhibitor; GuideToPharmacology) -> GLAXOSMITHKLINE COMPOUND 5H [PMID:20542694]
P2RY1 (inhibitor; GuideToPharmacology); EHMT2 (DTC) -> MRS2179
P2RY1 (modulator; GuideToPharmacology) -> 2,2'-PYRIDYLISATOGEN TOSYLATE
P2RY1 (modulator; GuideToPharmacology) -> BMS COMPOUND 16 [PMID:23368907]
P2RY10 (inhibitor; GuideToPharmacology); S1PR2 (inhibitor; GuideToPharmacology, TTD) -> JTE-013
P2RY11 (agonist; GuideToPharmacology) -> NF546
P2RY11 (agonist; GuideToPharmacology) -> DATP
P2RY11 (agonist; GuideToPharmacology); TRPM2 (activator; GuideToPharmacology) -> NADIDE
P2RY11 (inhibitor; GuideToPharmacology) -> NF340
P2RY11 (inhibitor; GuideToPharmacology) -> NF157
P2RY12 (TTD) -> ARL-67085
P2RY12 (agonist; GuideToPharmacology); P2RY1 (agonist; GuideToPharmacology); P2RY13 (agonist; GuideToPharmacology) -> 2MESADP
